I-kappaB phosphorylation (GO:0007252)
Mus musculus, miEAA, GO Annotations indirect mature

microRNAs (52):
- mmu-let-7e-5p
- mmu-miR-124-3p
- mmu-miR-1306-5p
- mmu-miR-136-5p
- mmu-miR-143-3p
- mmu-miR-149-5p
- mmu-miR-155-5p
- mmu-miR-181a-5p
- mmu-miR-182-5p
- mmu-miR-1953
- mmu-miR-1b-5p
- mmu-miR-203-3p
- mmu-miR-216a-5p
- mmu-miR-216b-5p
- mmu-miR-26a-5p
- mmu-miR-27a-3p
- mmu-miR-299a-3p
- mmu-miR-3064-5p
- mmu-miR-3065-5p
- mmu-miR-3085-3p
- mmu-miR-3090-3p
- mmu-miR-3097-5p
- mmu-miR-326-3p
- mmu-miR-329-3p
- mmu-miR-330-5p
- mmu-miR-340-5p
- mmu-miR-344d-3p
- mmu-miR-344e-3p
- mmu-miR-34b-5p
- mmu-miR-362-3p
- mmu-miR-410-3p
- mmu-miR-425-5p
- mmu-miR-466b-3p
- mmu-miR-466c-3p
- mmu-miR-466d-5p
- mmu-miR-466f
- mmu-miR-466f-3p
- mmu-miR-466f-5p
- mmu-miR-466h-5p
- mmu-miR-466i-3p
- mmu-miR-466i-5p
- mmu-miR-466j
- mmu-miR-466k
- mmu-miR-466l-5p
- mmu-miR-466m-3p
- mmu-miR-466m-5p
- mmu-miR-466n-5p
- mmu-miR-466o-3p
- mmu-miR-466p-3p
- mmu-miR-669m-5p
- mmu-miR-706
- mmu-miR-7b-5p
